Organism: Caenorhabditis elegans
Source: Alliance of Genome Resources disease annotations
Evidence codes: IEA electronic annotation

Associated genes (20):
- apl-1 (Amyloid-beta-like protein): implicated via orthology, IEA based on APP (Hsa)
- scav-4 (SCAVenger receptor (CD36 family) related): marker via orthology, IEA based on CD36 (Hsa)
- dgn-1 (Dystroglycan 1): implicated via orthology, IEA based on DAG1 (Hsa)
- kin-19 (Casein kinase I isoform alpha): marker via orthology, IEA based on CSNK1A1 (Hsa)
- myo-5 (MYOsin heavy chain structural genes): implicated via orthology, IEA based on MYH2 (Hsa), Mhc (Dme)
- myo-2 (Myosin-2): implicated via orthology, IEA based on MYH2 (Hsa), Mhc (Dme)
- myo-3 (Myosin-3): implicated via orthology, IEA based on Mhc (Dme)
- scav-2 (SCAVenger receptor (CD36 family) related): marker via orthology, IEA based on CD36 (Hsa)
- scav-1 (SCAVenger receptor (CD36 family) related): marker via orthology, IEA based on CD36 (Hsa)
- tbg-1 (Tubulin gamma chain): implicated via orthology, IEA based on TUBG1 (Hsa)
- sod-2 (Superoxide dismutase): implicated via orthology, IEA based on SOD2 (Hsa)
- scav-3 (Sensory neuron membrane protein 2): marker via orthology, IEA based on CD36 (Hsa)
- scav-5 (SCAVenger receptor (CD36 family) related): marker via orthology, IEA based on CD36 (Hsa)
- cdc-48.1 (Transitional endoplasmic reticulum ATPase homolog 1): implicated via orthology, IEA based on VCP (Hsa)
- myo-1 (Myosin-1): implicated via orthology, IEA based on MYH2 (Hsa), Mhc (Dme)
- sod-3 (Superoxide dismutase): implicated via orthology, IEA based on SOD2 (Hsa)
- unc-54 (Myosin-4): implicated via orthology, IEA based on MYH2 (Hsa), Mhc (Dme)
- cdc-48.2 (Transitional endoplasmic reticulum ATPase homolog 2): implicated via orthology, IEA based on VCP (Hsa)
- dgn-2 (Peptidase S72 domain-containing protein): implicated via orthology, IEA based on DAG1 (Hsa)
- scav-6 (SCAVenger receptor (CD36 family) related): marker via orthology, IEA based on CD36 (Hsa)

Further genes annotated to more specific terms (6):
nex-2, rpt-6, hrpa-1, rme-2, msi-1, F56F11.4

Disease: inclusion body myositis
A myositis that is characterized by late onset of skeletal muscle inflammation, weakness, and atrophy with cytoplasmic granules and vacuoles in the muscle.
Identifier: DOID:3429
Synonyms: Hereditary Inclusion Body Myopathy; HIBM; IBM; inclusion body myositides; sporadic inclusion body myopathy; sporadic inclusion body myositis
Parent terms: is a myositis
Child terms with annotated genes: inclusion body myopathy with Paget disease of bone and frontotemporal dementia (8); congenital myopathy 6 (5)
